# glycine catabolic process

Organism: Sus scrofa
Source: Gene Ontology annotations
Aspect: biological process
Evidence codes: IEA electronic annotation

The chemical reactions and pathways resulting in the breakdown of glycine.

Genes annotated directly (2):
- AMT (aminomethyltransferase): involved in, IEA
- GLDC (glycine decarboxylase): involved in, IEA

Further genes annotated to more specific terms (6):
- A0A8W4FFJ1
- GCSH (glycine cleavage system protein H)
- A0A8W4FFR2
- A0A5G2Q7V0
- A0A287ABJ1
- A0A8W4FM77

Identifier: GO:0006546
Synonyms: glycine breakdown; glycine catabolism; glycine degradation
Parent terms: is a glycine metabolic process; is a amino acid catabolic process; is a proteinogenic amino acid catabolic process
Child terms with annotated genes: glycine decarboxylation via glycine cleavage system (8)
